# autosomal dominant nonsyndromic deafness 77

Organism: Danio rerio
Source: Alliance of Genome Resources disease annotations
Evidence codes: IEA electronic annotation

An autosomal dominant nonsyndromic deafness that has material basis in heterozygous mutation in the ABCC1 gene on chromosome 16p13.11.

Associated genes (1):
- abcc1 (ATP binding cassette subfamily C member 1 (ABCC1 blood group)): implicated via orthology, IEA based on ABCC1 (Hsa)

Identifier: DOID:0112168
Synonyms: ABCC1-RELATED CONDITION; autosomal dominant deafness 77; DFNA77; HEARING LOSS, AUTOSOMAL DOMINANT 77
Parent terms: is a autosomal dominant nonsyndromic deafness
